Gelatinous drop-like corneal dystrophy ORPHA:98957
Homo sapiens, Enrichr library Orphanet Augmented 2021

Set type: genes associated with a disease
Resource: http://www.orphadata.org/

Genes (101):
SFN, SDR16C5, LAMC2, IRF6, STAP2, CDH3, VGLL1, KRT19, EPN3, KRT15, SERPINB5, PROM2, ITGB4, LY6D, KRT17, EVPL, ARHGEF35, CLDN7, ALDH3B2, PRSS8, KRT4, SCEL, SLPI, ATP2C2, KRT16,
CST6, FXYD3, MPZL2, EHF, PKP3, SACK1B, GJB3, MST1R, IVL, TACSTD2, SPRR1B, ARHGEF5, RHOD, B3GNT3, PPL, RBBP8NL, PSCA, GJB4, KLF5, GPR87, KDF1, TRIM29, KRT7, FGFBP1, GRHL3,
PRSS22, KRT6B, CLDN4, SERPINB3, GJB5, LAD1, DUOXA1, PKP1, BICDL2, RAB25, S100A14, SCNN1A, ITGB6, CDC50B, LAMB3, CD9, C1orf116, CALML5, C19orf33, TMEM125, EPS8L1, C1orf210, OVOL1, SYT8, KRT80,
AP1M2, KRT5, GRHL2, ELF3, KRT13, KRT6A, OVOL2, TSPAN1, NECTIN4, AGR2, EPS8L2, C6orf132, ADGRF4, ESRP2, LYPD3, ST14, SCNN1B, CDH1, MAL2, CBLC, CD164L2, ESRP1, SPINT1, C11orf52, PRRG2,
GRB7
